BCLAF1 (Homo sapiens): relations recorded in MSigDB transcription factor motif sets

BCLAF1 has its expression controlled by GABPA; GABPB2; NRF1; STAT1; STAT5A; STAT5B.